female gamete generation
Homo sapiens, Harmonizome dataset GO Biological Process Annotations 2015

Generation of the female gamete; specialised haploid cells produced by meiosis and along with a male gamete takes part in sexual reproduction. (Gene Ontology, GO_0007292)

Link: http://amigo.geneontology.org/amigo/term/GO:0007292
Set type: biological process

Genes (37):
- MEI4 (meiotic double-stranded break formation protein 4)
- PARN (poly(A)-specific ribonuclease)
- GDF9 (growth differentiation factor 9)
- DDX20 (DEAD-box helicase 20)
- BMP15 (bone morphogenetic protein 15)
- HEXB (hexosaminidase subunit beta)
- KMT2D (lysine methyltransferase 2D)
- DMC1 (DNA meiotic recombinase 1)
- ASPM (assembly factor for spindle microtubules)
- PIWIL2 (piwi like RNA-mediated gene silencing 2)
- PAQR5 (progestin and adipoQ receptor family member 5)
- USP9X (ubiquitin specific peptidase 9 X-linked)
- SRC (SRC proto-oncogene, non-receptor tyrosine kinase)
- MCM9 (minichromosome maintenance 9 homologous recombination repair factor)
- PAQR7 (progestin and adipoQ receptor family member 7)
- TRIP13 (thyroid hormone receptor interactor 13)
- MCM8 (minichromosome maintenance 8 homologous recombination repair factor)
- NANOS3 (nanos C2HC-type zinc finger 3)
- FSHR (follicle stimulating hormone receptor)
- FMN2 (formin 2)
- MARF1 (meiosis regulator and mRNA stability factor 1)
- SOHLH1 (spermatogenesis and oogenesis specific basic helix-loop-helix 1)
- TOB2 (transducer of ERBB2, 2)
- PAQR8 (progestin and adipoQ receptor family member 8)
- DIAPH2 (diaphanous related formin 2)
- M1AP (meiosis 1 associated protein)
- BCL2L10 (BCL2 like 10)
- DYNLL1 (dynein light chain LC8-type 1)
- TAF4B (TATA-box binding protein associated factor 4b)
- KASH5 (KASH domain containing 5)
- ERCC1 (ERCC excision repair 1, endonuclease non-catalytic subunit)
- NOBOX (NOBOX oogenesis homeobox)
- SPO11 (SPO11 initiator of meiotic double strand breaks)
- FSHB (follicle stimulating hormone subunit beta)
- MSH4 (mutS homolog 4)
- MLH1 (mutL homolog 1)
- HORMAD1 (HORMA domain containing 1)
